Organism: Homo sapiens
Source: Enrichr library Jensen COMPARTMENTS (part 3 of 3)
Set type: proteins located in a subcellular compartment
Resource: http://compartments.jensenlab.org/

Genes, continued:
HMCN2, SRP68, LAMP2, AKAP7, CHAMP1, METAP2, DKK3, TIMM21, PDE5A, MTNAP1, PLOD1, API5, RPS19BP1, ZC3H11A, BRD8, TRIM52, SLC35F3, SLC66A2, PABIR2, TXNDC5, AGPS, SLC17A5, ZDHHC7, HOMER2, RRP8,
PLA2G4A, XKR4, GPR137, TCF7L2, RNF166, IQCK, ZNF639, IPMK, MIGA1, FSTL5, KCNJ5-AS1, CDK2AP2, ZNF112, SSR3, LRRC8A, RIOK2, FBXO3, RAC1, CSTF2T, ZNF780A, ZFP30, AURKA, MXI1, AMPD3, LAT,
P2RY11, H3-4, UBE2Q1, KDM5B, DEPDC1, CFAP45, ROM1, INPP5J, WASH4P, HS6ST1, CCND1, CHMP1A, KCNG1, NMRAL1, COL8A1, DDX20, CXXC1, TTC28, CIAO2A, USP36, ERCC5, NIP7, MAPKAPK5, ARHGAP42, EIF2A,
TRIM35, C11ORF48, BOC, KRT2, EEA1, PXN, TRAF4, NOL9, PDIA5, NAT9, EXOSC9, CARMIL1, ODAM, CLEC4E, MEF2D, MARS1, MUC12, DNAI1, GRK4, BCAR1, CCNT2, MYCBP, SQOR, PDCL3, SRSF2,
ATP8B1, POLR3C, LINS1, FAM110B, RTN4R, RTRAF, ISCU, INHBB, ZNF280A, CCNB2, NDEL1, CCDC107, C19orf81, C21orf91, KIAA0825, SMC3, TOX4, UBASH3B, ZFAND6, USP8, TSR2, TSSC4, TOP6BL, RMP64, LGALS3,
RRP7A, ARG2, KRI1, CHGA, WDR5, SLFN11, FUS, SAMD12, ACACA, BROX, INTS6, FAM220A, RPL28, IL17RA, SLC39A13, PLSCR4, TIMMDC1, POLR3K, DDX60L, METRN, GGNBP2, UQCRFS1, BRMS1, CSMD2, SDC3,
GPC2, CACHD1, ECSIT, MAGEF1, GCDH, NBAS, XK, KIF11, WDR44, PLEKHA1, RNF19B, FBXW7, RNF180, SCAI, DBNL, ORAI1, LMTK1, B2M, CPD, TRMT2A, SRSF6, KPNA5, EEF2, SRPK2, NCOR1,
NFYC, MAP3K9, LDLRAP1, ZFAND5, CARNMT1, MRPL38, RREB1, LRRC42, WRAP73, SLC16A1, TTK, RTN4, ZNF302, LMNB1, ARFGEF2, SAMD11, UROS, ABCB11, TRAP1, GFOD2, MRTFB, RRAGA, MAN1C1, MPC1, NOP16,
MRTFA, SANBR, FZD3, MKLN1, ZXDC, BLMH, VPS35, DRC4, CD2BP2, CDCA7L, ANO7, CFAP418, FBXO42, ZNF134, TAF6, NOP2, ETS1, SMPDL3A, RACK1, KIF18A, ILF3, PEX10, ITGA7, ZNF622, SYNJ2,
MRPL3, RPS14, CDKN1A, DACT3, MSTO1, PRKD3, HAUS1, ANXA1, PRELID3B, AMIGO2, ACOD1, UBTD1, ILK, ATG4C, GATA3, FAM151B, IL13RA1, CENPV, ACTR6, LOC81691, TYRP1, ZFR2, TAF1A, MRPL41, PRUNE2,
ATP5ME, YARS1, SIRT1, PEG10, SP3, FAM131B, ZNF543, NR3C1, DCAF10, ASPA, CYP26B1, ZNF354B, IAH1, CCDC117, GREB1, PDSS2, LPGAT1, EFR3A, ERRFI1, TCP1, OFD1, TRIM32, GCLC, TACC3, CIAO2B,
TMEM18, ATP13A3, SUN2, FLNB, RARG, MRI1, SLC5A6, MFSD6, CFAP299, CA5B, TNNC1, ANKRD17, STBD1, SLK, NDUFB5, SEC31A, GSTM2, ZNF8, METTL18, C8orf48, BTN2A1, BAG3, SKA1, TSPAN3, NEDD1,
COL14A1, NAA16, KIF26A, PAGE1, COL6A2, SON, SMARCA4, FKBP9, CKAP4, ASH2L, DDI2, MEIS3, CBLL1, INTS13, RPL10, UPF3B, MAP2K4, TFRC, TNFRSF21, SLC35F4, RXRA, PCMTD1, STAB2, LCOR, SLC9B2,
APRT, KY, BID, RRBP1, COL16A1, ZW10, PCNX1, OCIAD1, TTLL4, GLI3, ATF7IP2, VAMP4, FCHSD1, PRRC2A, C1orf52, IFNGR2, CHTF18, KPNA4, HCFC2, HNF1A, H6PD, ADCK5, BDH1, PLEKHH3, DEPDC4,
ORC6, PTBP1, CIPC, AGAP2, PCGF1, LAMTOR2, ATP6V0B, EHF, PRKAG2, LAMA5, HMGN3, OXSR1, CNNM4, LSM7, PRSS22, RAET1E, FOSL1, DIP2B, GTF2IRD1, IRAK4, CDK16, WDR13, SHMT1, ZNF462, CCDC77,
PPP1R42, PELP1, TAS2R42, FOS, UQCRQ, BZW2, NCS1, PARP4, BCLAF3, LDB1, MYORG, CHCHD5, MEIOB, SCGN, ZC3H18, DNAJA4, ASXL2, ASPM, KLHDC4, SUFU, CTU2, RC3H1, FIGN, HEYL, ZFC3H1,
HENMT1, NKAP, CDC42BPA, METTL25B, ARHGAP28, SIKE1, B4GALT1, SAMHD1, PIRT, ABLIM1, KIF3C, SLC12A1, PITPNM1, RAD21, POLR1A, U2AF1L4, FDX1, EIF2AK4, FAR2, LTO1, GNPAT, FBF1, PDS5A, HINT1, DZIP3,
ABHD12B, EIF3I, ANAPC7, AFTPH, AEN, PRSS8, CHP1, EFCAB11, SLC1A1, CYTIP, DDX27, ERCC4, MBP, NUDT15, OTULIN, GYG1, PLCB3, QTRT2, NAB2, HSPH1, FRMD6, SFPQ, POTEE, VPS9D1, SMU1,
CRAT, ZSCAN25, TPD52L1, ZSCAN21, RAB12, ZNF514, FBXO43, KLHL21, TRIM28, DDX59, COMMD9, ELOF1, SMC1A, SEC24C, SLC68A1, PRKAR2B, TMUB1, RALGDS, ADGRD1, STMN1, PPP1CA, CD82, NTMT1, RALGPS2, MAP1B,
FAM13A, OAS3, NEK2, ZEB2, FAM199X, PFDN5, L3HYPDH, DYM, CEP57, DHRS4L2, MEOX1, HBP1, DCUN1D5, CIAO1, DAAM1, TOE1, DERL2, GLB1, AKT3, CFAP276, CAP1, PDCD6IP, ADNP2, OTUD7A, PABPC4,
ZNF32, SMG8, VAV1, CYP27B1, HIC2, ZNF227, PWP2, SLC25A10, RO60, FAM149B1, B4DUG6, TBC1D8, CUTC, SORL1, MEX3C, KIF20A, SELENOM, TRIP11, C2orf68, CLEC11A, FRMD4A, ZNF37A, TMPO, CHERP, TOMM34,
ENTPD5, KGD4, WDR81, RAB15, ITPRID2, ZNF766, PGBD2, ARHGAP29, MFSD2A, HOXD11, PMPCB, CMPK1, MYO18A, POLM, MACROH2A1, CMTM6, KAT7, FAM222B, MTREX, FAM131A, ATP5PB, ARHGEF12, RPS11, PRSS54, EGLN1,
SLC45A3, ATP6V1B2, FAM81A, SYBU, HCCS, STX3, DOK1, CDH24, OGFOD3, MGST1, SACS, CYP2D6, KIF20B, PCDHB6, SHC1, MKKS, RGS5, SKA3, PPCDC, SPTLC2, ZFR, PPCS, EXOSC4, TAF4, GLYATL1,
FURIN, NPPB, JAG1, ULBP2, SPIN3, TMEM181, DDX47, APOL1, ACRBP, GDPGP1, MTMR10, TENM3, WDR1, IGFBPL1, TRAPPC8, C10orf55, TXNDC9, HECTD2, WWC3, IFITM1, SIX2, ELOVL5, SRD5A3, PNPLA1, GPATCH11,
NUDT5, TMEM51, TEDC1, DEK, CANT1, PPP1R13L, KATNAL1, FRYL, PIGG, IDH3A, DENND2C, CDKL3, ACAP2, BMAL1, DOHH, EIF4B, PALS1, BCL7C, STAM, KANSL2, RSAD1, RASGRF1, SEC16A, WDR62, WBP1L,
PRICKLE3, GUSB, KDM7A, ZNF75A, ING5, LDAH, APLF, PPIL4, NUP42, CD2AP, LMLN, SLC6A15, ANGPTL8, SHROOM2, PRRX1, BARX2, SAMD9, SYTL3, ZNF677, FXR2, APMAP, AFG2A, COL21A1, METTL26, MAP3K21,
SPOCK1, RBBP5, TNFRSF11A, C5orf22, PLPP6, BDP1, STIP1, CERS5, RPS6KC1, SOX9, MRTO4, CCDC112, TRPS1, DPH3, CYBRD1, KIAA1671, MKNK2, RGMA, AMACR, TCEAL1, RPS21, DCAF11, FAM135A, SHQ1, ADGRB2,
SERHL2, ZNF211, MISP, SERPINB6, GPR61, CMTM3, MYBL2, MUC3A, RBM42, CUL7, BCR, CDC27, RNF26, SPICE1, FN3KRP, CAPS2, RFC5, SBNO1, ANGEL1, FKBP11, ETFA, DENND1C, NEFH, PLCG1, SYT17,
COG2, IGBP1, DHRS7B, TDRD5, SMNDC1, MOSPD2, LIMD2, MRPS35, ZNF394, DCUN1D3, NKRF, NR5A2, MPRIP, SLC10A3, MRPL37, CCDC144NL, EEFSEC, DNHD1, DNAAF10, NECAB1, OLFML2A, CTIF, ZNF24, WDR6, NF1,
SAMTOR, HEATR3, ARL6IP6, NPLOC4, HIF1AN, ANAPC4, TM9SF3, CEP290, AAMDC, ANKMY2, URB1, CFAP58, PLCD1, IRF9, RBMX2, SLC39A1, FNDC3B, SPAST, ZSCAN1, ME2, SUPT3H, MATCAP2, NFE2, HMOX1, STIM2,
GLYR1, TFDP1, WDR37, XRN1, TSC22D2, UFL1, B9D1, ATG10, COMMD5, SGK1, USP28, AGFG1, RBM3, GYPA, ASRGL1, LIAT1, TRAF5, KDM4B, WASL, IL13, SEPTIN9, SPACA9, DEDD, SSBP4, AVPI1,
KYNU, OLR1, CDR2, PTER, ABI1, LSM6, LSM3, CEP152, RIF1, PER3, SRRM2, ATP6V1F, ALCAM, MANBAL, FSD1L, ARHGEF28, TRPM7, C4BPB, PGAP2, FBXO33, SIGIRR, IGFN1, TTC12, SLC6A8, SUCLG1,
NLGN2, DIPK1A, NUAK2, PIGR, ITGB8, ACADSB, HS6ST2, PCK2, IFI30, FNDC3A, GALNT16, TICAM1, EPCAM, MCU, PRPSAP1, POLR2C, AOX1, SCML2, LZTS2, VWA3B, ZC3HAV1, AFG3L2, ZSCAN22, NKAPD1, FCSK,
RCC2, HDHD3, CCN1, TIMM50, ANAPC11, MGME1, KAT6A, WDR33, FAM9B, C1QA, FGF5, LIFR, MED7, SLC43A1, RPS6KA4, FGD4, SLC39A10, NFS1, NUBP1, CBS, SERPINI1, CENPO, MKX, SMC6, KAT5,
PTPRH, ATXN2L, CCT2, COX6B2, EARS2, DGKI, GCA, ZNHIT1, ZNF573, MISO1, TFAM, CLPB, IPO8, LRRC7, PACS1, ZCCHC9, CHD4, APOL2, YAF2, PRKRA, VPS36, HGD, ZNF236, CNTN1, FBXW8,
NCAPG, ARID1A, OSBPL11, RPL23, CDKN1C, MGLL, JADE1, HSDL2, CCNG2, NCAPG2, NR1D2, DTNBP1, HMGN2, TRIM22, TUT7, NUP43, ZNF532, OSR1, GTPBP3, LCP1, RC3H2, ZYX, KLK10, LIN28B, DBT,
MTHFD2L, ST13, LAMA1, KRABD3, FNBP4, ZC3H12C, OPTN, S100A14, ENOPH1, MYO10, TTI2, CDK5RAP3, PHLDA1, CCT7, R3HDM2, MSRB1, CBARP, LINC02693, ZBTB16, G3BP2, USP10, MFHAS1, PARS2, PLPPR5, FKBP15,
RNF146, SHISA3, LACTB, GTF2F1, PRR4, PTPRF, SPOCD1, MPHOSPH8, AVEN, IQCH, HUWE1, TLE1, GUK1, ZBTB4, YEATS2, DNAJC5, ARL2BP, NCF2, HCFC1R1, TRIP10, BORA, ATRNL1, NAA25, KTN1, CX3CL1,
NMT2, ITGAV, GIGYF2, GPC4, NUDCD3, AADAT, MYL6B, KCNN3, MNT, SLC25A12, C2orf76, SELENOS, PPIL2, TRIB3, PPIL6, METTL14, INA, MMP2, SRSF5, HRH1, ASCC3, GRHL1, ZNF70, BHMT, CUL5,
PRR22, CDH1, FOXO3, ARMCX4, STK26, SIX1, ACTR2, JAKMIP2, CAPRIN2, ATP6V0A2, DEPP1, MRPL10, BCAS4, BPIFB2, PTRHD1, MAPK1, ARK2C, PPIP5K1, MGA, ZMYM3, ACP1, CELSR2, CYB5R3, NMD3, STON2,
KCTD17, NFKB1, STEAP2, SH3TC2, COL5A1, EIF2B1, OLIG2, FAAP100, ZNF519, MAP7, DESI2, ESS2, PFAS, OAS1, ZNF146, TBCA, GOLGA3, PLD5, TCTN2, TAF8, CREG2, PLCD4, UCKL1, HABP4, THAP6,
MORC2, DIAPH3, PTCD3, ADAMTSL1, GEMIN5, BLTP1, PLXNA1, MYO18B, HSPA5, GLUL, ADA, EIF4E2, VCF1, ZKSCAN8, CNTRL, ELMOD3, DDX55, FBXO44, CC2D1A, C1orf216, CASZ1, AKAP8, PLPP2, SIK1, CECR2,
CENPI, COMMD1, NFYB, POLK, WDTC1, HDAC3, KIRREL1, TTC21A, FLT4, POU1F1, H2AC8, PASD1, DHDDS, ARHGDIA, ACOX3, RPL35, CDC73, SFSWAP, UBE2L6, ANKRD39, SCN3B, PRR14, LCK, MCCC1, PUM1,
DENND1A, SRP72, NSMF, CCDC120, SMG9, ZNF592, SF3A2, AP4E1, PURB, ERV3-1, DDO, ATXN1, ADIRF, PLAU, ALKBH8, CDK5RAP2, KCTD9, GFER, CDH17, STK36, NIT1, PTGR3, SPOPL, NAV2, MED12L,
SS18L2, TRMT10B, CBX6, VPS50, ZNF641, FAM171B, LYPD1, DPY30, NSL1, ZNF281, MVP, TRAF1, OAS2, PLAGL1, KIF3B, STC2, TPT1, PPFIBP1, ADSS2, ZNF174, PRKAA1, IFT22, SNAP23, RPL21, MASTL,
MGMT, CAB39L, STAG3, PCNX3, DPH6, SLC25A45, ESRP2, CLTC, PNMA1, PIK3CA, AHSA1, ZNF707, PTK2, SMG6, PACRGL, LRRC45, LASP1, STARD3NL, EPOP, GTSF1, FAM162A, PABPC1, SOCS5, TIMM23B, TXNL1,
HDAC2, SCAMP2, PRRC1, IL15RA, QSOX2, CAND2, GDAP1, LYRM7, PSME3, PIH1D2, ZNF701, REX1BD, MAN2C1, UBE2I, DACH1, LRCH3, ZNF821, SEC23A, PAK1, SLC35B4, CD74, PPM1K, RNF41, KIAA1549L, TMEM94,
EIF4G2, ODF2L, TMEM222, TMEM267, RBKS, FBXO32, JAZF1, CERT1, BEND3, TDG, TTF1, RNF2, ISG20L2, NPY, SLC22A9, BRF1, EXOC3-AS1, COL25A1, FANK1, CHAF1B, SLC15A4, OAZ1, MIMS2, RHBDD2, THBS3,
TCAF1, CEP89, CSGALNACT1, IL4R, ENTPD1, ESR2, SMARCA2, CHAC1, SH3GLB2, SH3BGRL, KIF26B, MTARC1, APEH, SLC35F1, MX1, MPG, MIPOL1, ANXA3, ARFIP2, RAB3IL1, MAP2K6, AMZ2, ABHD10, ZNF839, FAAP20,
S100A11, KCTD20, SQSTM1, UBA7, ZNF512, SNRNP70, GANC, WWC2, NABP2, SREK1IP1, OGDH, CST3, WSB1, MYH9, AP4B1, TACC2, VTI1B, EML4, GMNN, RINT1, DENND5B, TCEA1, EPGN, MYO1D, EIF2AK1,
CA11, FLYWCH1, GULP1, CWF19L1, GAB1, ZNF235, SPATA32, C9orf40, FIRRM, ATXN1L, KRABD5, FNIP2, GPRASP2, CMTM2, CITED2, ZC3H10, ENG, SEMA4D, HUNK, ARHGEF25, DNAAF3, MTDH, PFN1, ZBTB40, TTLL9,
SRA1, SERPINB5, CCNE1, DAPK1, SRP54, HEATR5B, TASOR, IQGAP2, ZNF507, KCMF1, TUFT1, TSLIG3A, EEF1AKMT3, RASA2, PPIG, GAK, FOXM1, MARK3, ZNF510, RAVER2, MORN2, CFAP36, ST3GAL3, CTNND2, ANKRD40,
HPS3, CCDC83, AP3B2, SFXN1, GPCPD1, CRYBG1, APOL6, EIF2B4, EIF4EBP1, SEC61B, ADAMTS15, HIPK3, AHDC1, MCM3AP, P4HTM, TBC1D9, SAMM50, PPFIA4, C1orf35, LNPK, ZC3H15, DOCK9, TBC1D32, CDYL2, DNAJB1,
CDC26, SEC24D, MREG, BLTP2, TXN2, F3, GPRC5A, HSPD1, LIG1, LYPD5, CCNT1, NACC1, RPS6KA6, ARID5B, BEGAIN, IL17D, STRN3, ETV6, FAM20C, PDPK1, ZP4, HOXB2, KDM3B, FEN1, ASAP1,
ULK1, CLDN4, NEK1, RALY, ZNF20, TMEM182, VAX1, ICE1, CHCHD3, GLG1, ZNF85, GGA1, DNAJB5, LRRC73, AFAP1, POLR1B, ZNF397, CENPQ, IL16, SECISBP2L, TOB1, ABCE1, RSF1, CRAMP1, GON7,
ANKRD44, HMBOX1, ACTA2, SETDB2, CBY2, HTT, SUZ12, PREB, RPAP2, RPA1, PSMA1, OSBP2, ATPAF1, S100A6, CEP20, IQGAP3, ZNF768, EIF4E, CCNL2, TTLL12, PRTFDC1, SCEL, MBD1, VSTM2L, ZNF408,
NGDN, UBE2R2, PPP1R9A, ZCCHC8, DACT2, ZBTB49, TMEM53, PITRM1, LYAR, KLHL41, FDPS, FGF2, NAV3, TRIM71, RBL1, HMCN1, UTP23, MTFR1, ADAM12, AKAP12, ATPAF2, SCMH1, COA1, ELP2, SACK1G,
N4BP2L1, HMGA2, MAPK1IP1L, IL18, MIS18A, C16orf96, BMP6, RPLP0, SELP, RBM23, ARFRP1, FEM1B, ZNF250, MICALL2, LRRC63, TEDC2, ANKRD27, TM9SF4, ANAPC1, S100A3, COPB1, NR2C1, KLHL17, SRFBP1, ANKRD13D,
CAGE1, XPO6, RALGAPA1, PRPF6, SYNPO2L, P4HA1, NAPEPLD, AARS1, TUBD1, SRGAP1, VDAC2, ZNF79, AMIGO3, SS18L1, SLC2A4RG, PPP2R5E, TMEM120B, ADAM23, CGB2, SIRT6, RASGEF1A, SUPT5H, EHBP1, CCT3, MAP2,
BCL10, LRG1, RMDN1, MBLAC2, RASSF4, LCA5L, PARL, ZSWIM8, WDR31, EIF2S2, RNF220, H1-10, SCAF4, TMEM35B, CRY2, R3HCC1, TBC1D16, RHBDD3, CHORDC1, MCM6, ANKS3, KLHL20, SNAP25, TRUB2, PDRG1,
PREP, AZIN1, LSM4, HNRNPA2B1, COPZ1, LRRC40, DHPS, CEBPZOS, FOXP4, CARD19, SH2D4A, JAM3, HOXC11, CGB7, EIF5A2, MAST4, MTA1, APEX2, PORCN, TMEM258, KIAA1191, C5orf46, TM2D1, XYLT2, RBL2,
ATP5MJ, RPS6KB2, NCAN, DDB1, OXLD1, EDC4, TRPC4AP, TES, NDOR1, FGL2, SELENOH, NSUN7, CTNS, MT-ATP8, TRMT1, TADA2B, CNOT10, SUGT1, ALDH18A1, MYH7, SETD3, MPHOSPH10, TNK2, ACCS, ZNF287,
SPRED2, FZD10, E4F1, KDR, CREBL2, AATF, KDM1A, TIFA, BUB1B, SNCB, SLC35C1, TBX3, NTAQ1, MAP6D1, HAVCR2, CCNYL1, BLVRB, DNAJB9, ZC3H3, AHCY, ARHGEF40, SSH3, NPAS2, CAMKK1, COPS2,
CCDC51, FOXJ2, B3GALNT1, CDKL5, TSPAN6, CYCS, PRPF39, MIDEAS, XTBD1, EIF4G3, LRIT3, MIF4GD, DUSP14, TXNDC11, SEC62, MED14, HOXB9, KCTD3, PPFIBP2, MAP4K2, NSD1, ECHDC3, COQ9, DEPDC1B, FUT8,
UBR2, AKAP5, CHCHD1, SLC1A3, C8orf74, FRAT2, LARP7, CDC37, ZNF772, PCDH17, ZNF480, MIA3, NUMB, IZUMO4, DENND10, AK7, TRDN, IARS1, ADCY6, RAB11FIP5, ABCA1, MKRN2, VPS26B, ZSWIM6, KIFC1,
TESC, NYAP1, SUB1, EZH2, RAB30, MYT1, COPS7B, SRSF11, MARCKSL1, RP9, RPP25L, EXOC1, MRPS11, MICOS13, THAP2, ANKRD50, MRPL42, PTOV1, GRB14, EBAG9, DDX50, ITPK1, GCC1, PSMB6, LYST,
BRWD3, GET3, FAAH2, CCP110, SCML1, ACO2, UCK1, USP21, LPAR1, TMEM245, NOC2L, ACOX1, TANGO6, TCTN3, SPAG1, PKD2L2, PER2, RANBP3L, NXF3, CHD9, GARIN5A, TMEM115, FXR1, ITFG1, CCDC171,
FBXL14, CIITA, CRADD, COX5B, MUS81, WDR19, PIGL, RPUSD2, RAB26, PRR12, HEXIM1, RASAL1, RABL6, GINS3, GINS4, STXBP4, ZNF593, ACSF2, BOD1L1, AP3D1, TESMIN, TPCN2, UBE2K, TYK2, TMA16,
NCBP3, PROCA1, AASS, OBSL1, ELMOD1, TMEM134, AHCTF1, BAG1, GAPDH, MOCS2, XPO5, SOCS6, EXD3, SHTN1, MYRF, ARMCX6, AGL, PGAP3, ARL6IP4, STAMBP, P2RY2, NLRP14, LZTS1, AKAP1, GORASP1,
TTC27, ZNF584, CDC42EP1, NXF1, CD9, NCEH1, IRS1, PAXX, PRDX1, PCBP3, CCAR2, TRAPPC11, GSAP, KLC3, ELOA, TIMCC, CDCA7, TREX1, DFFB, OCIAD2, GPX7, CRYAB, FLACC1, ZNF678, MRPL50,
SNAI2, EYA2, FBXL19, GPR132, RPS6KA3, SPTY2D1, MDH2, DHX29, ZNF274, ZMAT1, DDT, C7orf25, CCDC152, EIF4G1, RPS10, FARSA, TNK1, FTL, VWA8, GOLM1, MTARC2, TLK2, MIMS1, PKD2, MINDY3,
VEZT, NADK, ABCD3, DLK1, VEGFA, AK1, MTCL1, NR1I3, USP54, RASAL2, ADCK2, PSMC4, RHPN1, PYCARD, FBLN1, UBA6, DALRD3, TCEAL9, UBAP2L, KAZN, SENP7, SRF, MAP3K1, COPB2, SUGP1,
RBMS3, RNF149, AZIN2, METTL16, CLDN2, MORF4L2, AKAP17A, HES1, TIPRL, STOM, NINL, ELK3, USP44, HIC1, SOCS4, DIMT1, MPP1, DNAH14, MRPL57, FAM20B, S100A10, TRAFD1, TANC2, PRDM4, ZNF75D,
AKAP8L, KPNA2, PEX3, STRAP, ARL11, MYBPC1, MCM10, DLC1, SDR9C7, WDR55, ALOX12, CLTA, SYN1, HROB, MAGEC1, ARF1, PIBF1, SHOX2, COASY, RANGAP1, KRT8, HOOK3, PBXIP1, FANCM, FBLN7,
KIN, KIF23, TIMP1, LINC02870, RNF130, ZNF516, CCDC136, MAP3K3, TBC1D4, ELK4, TOMM22, SLC35F5, CORO2B, SIK2, CASP8, POMK, DCAF15, ASPH, B3GALNT2, HILPDA, THRA, GPALPP1, RRP15, ZNF256, TMEM165,
RBM26, NUMA1, SLF1, NUDT2, DVL2, AKAP11, GMDS, DNAL4, ITGA3, ETFRF1, KIAA1614, TRIP6, ZSCAN2, MAGEA4, RRP1B, CCDC62, SP2, XRCC5, GIGYF1, DMAC2L, ZNF74, MYOD1, SPN, SMDT1, COX17,
APOA4, TLE5, PCM1, ATF5, PTBP3, NHSL1, HTATIP2, RNF216, EGFR, TBCK, HFE, ZNF770, KMT2D, ADPRM, EMC2, UBL4A, PPP1R12B, DEPDC5, AKAP13, NEK4, MMP10, S100B, PIM1, ZBTB11, ARHGEF6,
SCARB2, H1-4, ATP6V1A, PCMTD2, LDHA, SCAF11, RASSF3, POLR2I, JUNB, CSTA, SUDS3, GNB1L, TNC, STRN4, NUDT18, TULP3, TAF1, ARHGEF26, ALPK1, PTPRS, HDDC3, LTV1, CAMKK2, SCAF1, CRIP3,
STOML1, FAM91A1, ZNF566, IFI16, VAPB, DCAF5, AURKAIP1, TIMM44, BTK, FOXP1, RMDN3, FBXO4, HAPLN3, FAM53A, NUDT16, GZF1, CMSS1, ZNF213, NCOA7, ADNP, RSPH3, CEP128, RER1, NFATC4, ARB2A,
TNFAIP1, CALU, SNX5, CDC6, METTL6, JHY, ATOSA, TTC23, ARMCX3, CFAP95, SKAP1, POU2F1, SERINC1, JPH1, ABL1, ATP8B3, ZBTB45, ITIH2, WWP1, DHCR7, LAS1L, TOP2A, ANAPC15, ZNF366, PPP4R2,
PXMP4, SIX4, DEMA1, MYH15, TRA2A, RNF5, EPN2, CSDE1, OSBP, ARID3B, CFAP263, SIRAL2, HECTD3, ZNF200, TRIM21, HDAC1, ZNF891, C11orf52, CIC, DDOST, DLEU1, POLE4, SPTB, ABHD3, USP18,
DYNLRB1, PLCH1, AAGAB, WDR7, SLC46A3, KATNIP, TGFB2, REXO4, KHK, PIN1, ATP6V1G1, PEBP1, NHERF1, GASK1B, BCCIP, KCNMB3, FKBP8, ZCCHC3, YTHDF2, CDIP1, MRAS, VAMP8, YWHAE, SDCBP, TENT4B,
RWDD2A, NELFB, CREB5, BPGM, STAT2, NBN, PSMD8, IL7R, STX17, FIP1L1, CCDC150, TBCEL, SPIRE1, PPP4R3A, ZNF837, GPBP1, ADCK1, GARIN1A, MAP3K10, TOR1AIP2, ZNF347, TEX35, SF3A1, SLU7, RSRC1,
TLR4, TMEM223, MDN1, FKBP3, GNB5, BAZ1B, CFAP410, NDUFA8, TRPC7, OMA1, FNDC7, KANSL3, GUCA1A, ANK1, CDCA8, TMEM200C, TXNDC16, AFG2B, SYVN1, NVL, OLFML2B, DIABLO, ATG2B, SRP19, ATF4,
VAPA, CDKN2B, DNAJC15, PTPDC1, LRRC8D, LIAS, RNF207, RBM27, ABHD15, MRPS7, TSGA10, MRPL53, SEL1L3, KLHDC9, ZNF180, CELSR1, FABP3, HERC3, SYT4, KANSL1, SPA17, SAV1, PRKD2, RNF115, TBC1D15,
NUCLEOLIN, ARAP1, HAND1, ALDH1A3, GSE1, KRT18, PIK3R4, MPPE1, KLF7, RSU1, NOC4L, RBM12, TP73, SH3TC1, CHEK2, GEMIN2, RAD18, OXSM, GATAD2B, THEM6, FARS2, SKP1, BPNT2, SRCAP, KIF4A,
NTAN1, MOB2, LY6K, TRIAP1, USP47, SLC19A2, UBXN6, NOLC1, LIMA1, RIOX2, COPS4, PAPOLA, PTPN12, LAMA3, RPL10A, ZMYND10, KNOP1, RFC1, CCSER2, LHFPL2, RAPGEF2, PARD3, LAMB2, FAT3, PUS3,
KLK6, RLIG1, MAFB, SPC25, GATB, TEKT5, NF2, IDI1, BHLHE40, PIR, NRDE2, AKAP9, GNG2, SAXO2, ADIPOR2, HDAC8, SH3RF3, PLEKHA4, SASS6, RPS28, ATE1, COLEC11, SOX6, CBX4, TAF1D,
ZNF12, SERPINB1, SOX30, ADPRH, TIGD6, PRL, TAF13, ATP2A1, RTKN, SPNS1, KIDINS220, KCNE5, GSTZ1, RNF125, NLE1, INSR, CLP1, CUEDC1, SEPTIN7, PTDSS1, C5orf63, SLC12A6, MAPK12, VAT1L, PHGDH,
MAP2K3, SLC30A1, PCSK7, TCF3, DUS3L, AP1M2, ZNF570, PRDM12, FAM53B, CYB5D2, HOXB13, PPP1R15A, HMGN5, GSN, TMEM154, RAB27B, TSEN2, SHCBP1, MSH2, PMAIP1, G6PD, ATG16L2, SNRNP25, COP1, EDNRB,
MPL, UBP1, MFAP1, TOMM70, GAD1, WRAP53, ERCC6L2, ITGB5, ARHGEF2, CNOT7, AIMP2, LDHB, RABIF, EMC7, SLC27A4, NDUFV3, CNOT12, ZNF551, UFSP2, NDUFAF6, RPS6KA2, SLC35E2A, SERTAD2, NDUFB11, ZNF574,
MED4, HSPB8, PHYKPL, ZRANB3, LHFPL6, NDRG3, EN1, CUL4B, VPS45, KCNQ2, CFAP96, TMCO6, PCBD1, IL17RD, LRPPRC, ZNF239, CHCHD6, SERPINA10, NUDT19, KLF9, ARMC7, SCRN1, PDLIM3, RPS26, SUSD6,
ALKBH2, PGS1, MAP2K1, TMEM161A, SCYL3, COL4A2, ALPK3, HSPB1, SF3B2, FAM50A, GALE, AP5S1, FABP5, CHMP6, USP24, TOR1B, NDUFA13, ZNF618, ANKRD12, CHCHD2, DSCAM, CDK7, BPHL, CD68, NCOA4,
ITGB7, NOP9, SPEN, CCNH, ABTB1, GART, ZDHHC16, MAPRE2, DNAJC3, DNAAF1, CDC50A, DRC8, GTF2E1, VHL, NABP1, ARRB1, CCT4, FBXL20, YBX3, IPO4, PSMD7, ADI1, RTTN, WDPCP, UBXN10,
TTLL1, HSP90AA1, PDZK1, RYK, CPQ, RIOK1, RMI2, ANOS1, SRGAP2, MCOLN3, THEMIS2, LOXL4, GTF2A1, FANCA, LYSMD1, EHMT1, GCNA, PPM1E, BCL2L14, FAM8A1, DNPEP, TUBGCP5, NLK, MFSD12, ARMC8,
RAB3IP, ZDHHC23, CRB3, TNS3, SLC9A5, TBKBP1, SPAG17, NHERF2, SPAG5, PXK, VPS13B, SMAD7, TBX2, MIPEP, INTU, SMC5, PNPLA7, LAP3, GLB1L2, SKIC3, NFE2L2, MTPAP, SPOUT1, FASTKD4, CYP4V2,
AMPD2, PTK2B, MPI, INF2, USP33, ACYP2, SERGEF, ZNF184, PNCK, MRRF, TXNRD2, ZNF296, POTEF, POU2F3, LARP1, TTLL5, DCTN2, ZNF304, PRDX6, AFAP1L2, RHOA, PDGFRL, E2F4, CEBPG, ZNF467,
COX14, AKR1A1, ERI2, SHOC2, TRPM1, NFKB2, TST, ITGA5, EXD2, TMEM117, MAD1L1, ZFP28, PKM, ENTPD4, IMPA2, SESN2, CDAN1, PGC, OLFM1, ZNF628, ABCG1, TSLIG1, UEVLD, TRMT10C, DYNC1LI1,
OAZ2, MTA2, ZNF3, PUSL1, SPATS2, TMEM43, LIMCH1, PSKH1, MTMR11, DYRK2, LARS2, USP45, DENND2D, FMR1, ELF1, RGS9, PARD6B, FTO, DENND2B, CADM1, MON2, CYB5R5, CIB1, PSMA3, RCAN1,
FAHD1, KCNF1, COX10, UBTF, SFT2D1, RASD2, EVX2, FAM234B, IFI6, CLGN, RTL6, BARHL2, HNF1B, RPS29, MAP2K5, LUC7L3, TMEM65, TKFC, MSN, RAD51B, NPEPL1, RAVER1, SLFN13, TOM1, CDC34,
THAP9, PRKAB2, TCTA, CD47, IFNE, ZC2HC1A, CCDC47, ARMH1, GLE1, SCLT1, DCTPP1, RAB7A, TAF5L, FEZ1, TRIM66, TTC36, MON1A, PLGRKT, P3H1, HOMER3, MYCBP2, CHRDL2, DACT1, ARHGEF10, RNF181,
CCDC127, LGI2, KLC4, DGKZ, PPRC1, EXOC6, ANGEL2, GIT1, NLRP2, NIPBL, RELN, EIF4A3, HPF1, TRIM33, MED27, LTN1, RACGAP1, ZNF544, CCDC43, TERF1, TMEM70, TEKT2, BSPRY, GLMN, SNRNP40,
RAD54L2, GSDMA, DNAJB4, AUP1, LRWD1, MRPS16, FYB1, EBNA1BP2, SKIC8, MCOLN2, PGD, MCUB, RPS25, KRT24, NEK9, ZUP1, UBE3B, REG1A, KATNB1, WDR91, PICALM, ASTE1, SNRNP48, ZNF557, IL21R,
MCTS1, EP400, CACYBP, TSPYL4, CLCN6, DHX57, ITGB3BP, FGF3, NTRK2, PAK1IP1, ZNF688, FAM161B, PDZD2, RNF25, IL31RA, IKZF3, PRR15, UQCC2, ACSS3, PML, SHLD1, RDX, PPM1M, MALT1, ZMIZ1,
ZFP64, THOC3, CAP2, LATS2, PGBD1, LRRC27, ITPRIP, ARV1, PSPC1, MVD, SRBD1, OR8S1, HEXD, CANX, C12orf43, ACSL4, MTRR, SLC22A15, OARD1, C1orf198, FIBP, ADARB1, CCDC88C, MFSD8, PROSER3,
PSAPL1, RCC1L, MAP4K3, CKAP2, CCDC137, GATAD1, QTRT1, FERMT1, KLHL38, NAP1L5, RNPC3, C11orf96, WT1, TRIM56, ZBTB10, SPATA24, CSNK2A1, SNRPA, TWF2, TRIM50, DNM2, BEND7, TBC1D13, SCAMP4, CDC45,
CDKN1B, CAST, GPX8, ANKRD23, PITPNM3, VGLL3, GTF2H3, SH3D19, S100A16, RNF38, L3MBTL2, MGST2, TBXAS1, EIF2D, ABCD1, TBC1D20, PRPF40A, DEAF1, MAN1B1, TXNDC15, MANBA, CAPN1, MYH10, PDZK1IP1, UBE2D4,
BCKDK, BTD, CNP, ATP2B4, PHKA1, TMF1, CLPTM1L, UBE2T, DRC9, APP, WBP11, MRM2, SNUPN, LYSET, DRC5, AKIP1, BMPR1B, TTLL7, SPTBN1, RPS6, CDC23, CNFN, KRT7, ZNF620, SLX4IP,
TMX4, HDGF, CPS1, NICOL1, EPG5, AKT1S1, ZNF367, ZNF488, AAAS, MSANTD2, CORO1B, PLA2G6, PPM1B, HMGXB3, PLEC, MAP4K5, SPIN4, HPSE, KXD1, FASTKD1, UBE3C, MBD6, SDE2, NLRP10, RETREG2,
TBC1D22B, KLF5, TRIM42, DDIT3, TIA1, OSCP1, MCEE, PAPPA, CBX2, ONECUT2, KCTD13, MYL5, OLFM2, GLT1D1, ZMPSTE24, RECQL, PSMD4, TMCO1, MTERF4, EREG, TMC5, LIPT2, TMTC3, CGB8, COPS3,
SUV39H2, CLK2, KPNB1, ILKAP, RPA2, INIP, BRD9, GNAS, ALKBH5, TOMM6, SPRYD7, KCNA10, MAT2A, OGFR, HDDC2, PRKD1, TRIB2, VPS25, UBAP1, LRRC75A, PRICKLE1, DSG2, FASTK, PPA1, FAM135B,
FXYD5

Gene list: cellular component
